Organism: Homo sapiens
Source: miEAA, GO Annotations indirect mature

microRNAs (343):
hsa-miR-6839-3p, hsa-miR-510-3p, hsa-miR-5693, hsa-miR-204-5p, hsa-miR-125a-3p, hsa-miR-3681-3p, hsa-miR-6779-5p, hsa-miR-567, hsa-miR-1321, hsa-miR-6847-3p, hsa-miR-4292, hsa-miR-20a-5p, hsa-miR-122-5p, hsa-miR-1972, hsa-miR-6514-3p, hsa-miR-503-5p, hsa-miR-122b-5p, hsa-miR-193b-3p, hsa-miR-6741-3p, hsa-miR-17-5p, hsa-miR-498-5p, hsa-miR-6791-5p, hsa-miR-6779-3p, hsa-miR-6127, hsa-miR-6720-5p,
hsa-miR-1255b-5p, hsa-miR-3913-5p, hsa-miR-15b-5p, hsa-miR-8057, hsa-miR-3138, hsa-miR-4507, hsa-miR-30c-2-3p, hsa-miR-7107-5p, hsa-miR-4789-3p, hsa-miR-211-5p, hsa-miR-331-3p, hsa-miR-520e-3p, hsa-miR-4284, hsa-miR-8485, hsa-miR-30b-3p, hsa-miR-520g-3p, hsa-miR-23a-5p, hsa-miR-302a-3p, hsa-miR-3664-5p, hsa-miR-493-5p, hsa-miR-3619-3p, hsa-miR-500a-5p, hsa-miR-1224-3p, hsa-miR-4454, hsa-miR-216a-3p,
hsa-miR-149-3p, hsa-miR-6774-5p, hsa-miR-3934-5p, hsa-miR-6814-5p, hsa-miR-3652, hsa-miR-4731-3p, hsa-miR-520h, hsa-miR-372-3p, hsa-miR-4728-5p, hsa-miR-520d-3p, hsa-miR-124-3p, hsa-miR-15a-5p, hsa-miR-5580-3p, hsa-miR-1915-3p, hsa-miR-320c, hsa-miR-6811-3p, hsa-miR-2681-3p, hsa-miR-1295b-3p, hsa-miR-142-3p, hsa-miR-4777-3p, hsa-miR-589-3p, hsa-miR-7151-3p, hsa-miR-4524b-5p, hsa-miR-6721-5p, hsa-miR-6867-3p,
hsa-miR-4641, hsa-miR-4639-5p, hsa-miR-148b-3p, hsa-miR-3924, hsa-miR-100-3p, hsa-miR-1267, hsa-miR-373-3p, hsa-miR-3926, hsa-miR-619-5p, hsa-miR-635, hsa-miR-4717-5p, hsa-miR-6742-3p, hsa-miR-1260b, hsa-miR-629-3p, hsa-miR-4713-5p, hsa-miR-887-5p, hsa-miR-6722-3p, hsa-miR-362-3p, hsa-miR-3192-3p, hsa-miR-4432, hsa-miR-562, hsa-miR-6868-3p, hsa-miR-4789-5p, hsa-miR-6813-5p, hsa-miR-4786-5p,
hsa-miR-1207-5p, hsa-miR-3159, hsa-miR-764, hsa-miR-6767-3p, hsa-miR-6129, hsa-miR-5704, hsa-miR-8087, hsa-miR-218-5p, hsa-miR-214-5p, hsa-miR-455-5p, hsa-miR-4659a-3p, hsa-miR-6849-3p, hsa-miR-19a-3p, hsa-miR-6821-3p, hsa-miR-4255, hsa-miR-4715-3p, hsa-miR-302c-3p, hsa-miR-1277-5p, hsa-miR-6858-5p, hsa-miR-5006-5p, hsa-miR-4489, hsa-miR-4638-5p, hsa-miR-6879-5p, hsa-miR-1226-3p, hsa-miR-150-5p,
hsa-miR-192-5p, hsa-miR-6838-5p, hsa-miR-4659b-3p, hsa-miR-4800-5p, hsa-miR-215-5p, hsa-miR-320b, hsa-miR-3135b, hsa-miR-143-5p, hsa-miR-6835-3p, hsa-miR-1976, hsa-miR-4722-3p, hsa-miR-3941, hsa-miR-520a-3p, hsa-miR-4660, hsa-miR-4726-3p, hsa-miR-3909, hsa-miR-4453, hsa-miR-106b-5p, hsa-miR-26b-5p, hsa-miR-6729-3p, hsa-miR-3130-3p, hsa-miR-15a-3p, hsa-miR-133a-3p, hsa-miR-744-3p, hsa-miR-29a-5p,
hsa-miR-7977, hsa-miR-4690-5p, hsa-miR-6856-3p, hsa-miR-6513-5p, hsa-miR-6821-5p, hsa-miR-6807-5p, hsa-miR-195-5p, hsa-miR-766-3p, hsa-let-7b-5p, hsa-miR-4763-3p, hsa-miR-4524a-5p, hsa-miR-6856-5p, hsa-miR-6504-3p, hsa-miR-4687-5p, hsa-miR-365b-5p, hsa-miR-5011-5p, hsa-miR-1-3p, hsa-miR-6780a-3p, hsa-miR-96-5p, hsa-miR-297, hsa-miR-1237-3p, hsa-miR-10a-5p, hsa-miR-640, hsa-miR-613, hsa-miR-1224-5p,
hsa-miR-4469, hsa-miR-6130, hsa-miR-6780a-5p, hsa-miR-378a-5p, hsa-miR-1227-5p, hsa-miR-646, hsa-miR-6501-5p, hsa-miR-545-3p, hsa-miR-6788-5p, hsa-miR-6727-3p, hsa-miR-3689a-3p, hsa-miR-320d, hsa-miR-302b-3p, hsa-miR-484, hsa-miR-19b-3p, hsa-miR-891a-3p, hsa-miR-433-3p, hsa-miR-6736-3p, hsa-miR-4632-5p, hsa-miR-4685-5p, hsa-miR-7974, hsa-miR-4279, hsa-miR-4313, hsa-miR-499a-5p, hsa-miR-320a-3p,
hsa-miR-155-5p, hsa-miR-6867-5p, hsa-miR-6890-3p, hsa-miR-106a-5p, hsa-miR-552-3p, hsa-miR-4538, hsa-miR-520c-3p, hsa-miR-765, hsa-miR-203b-3p, hsa-miR-7114-5p, hsa-miR-4430, hsa-miR-6875-3p, hsa-miR-188-3p, hsa-miR-206, hsa-miR-302d-3p, hsa-miR-16-5p, hsa-miR-3199, hsa-miR-302e, hsa-miR-504-3p, hsa-miR-3613-3p, hsa-miR-605-5p, hsa-miR-7106-5p, hsa-miR-6744-5p, hsa-miR-1260a, hsa-miR-9-3p,
hsa-miR-3689c, hsa-miR-3156-3p, hsa-miR-6085, hsa-miR-511-3p, hsa-miR-4423-5p, hsa-miR-1909-3p, hsa-miR-365a-5p, hsa-miR-139-3p, hsa-miR-6873-5p, hsa-miR-448, hsa-miR-137-3p, hsa-miR-6785-5p, hsa-miR-6758-5p, hsa-miR-96-3p, hsa-miR-6764-5p, hsa-miR-93-5p, hsa-miR-23b-5p, hsa-miR-3928-3p, hsa-miR-4776-5p, hsa-miR-486-3p, hsa-miR-5586-5p, hsa-miR-4739, hsa-miR-3915, hsa-miR-3150b-3p, hsa-miR-494-3p,
hsa-miR-526b-3p, hsa-miR-1273h-5p, hsa-miR-4287, hsa-miR-3689b-3p, hsa-miR-6790-3p, hsa-miR-500b-3p, hsa-let-7f-5p, hsa-miR-3122, hsa-miR-125a-5p, hsa-miR-30c-1-3p, hsa-miR-34a-5p, hsa-miR-330-3p, hsa-miR-4742-3p, hsa-miR-424-5p, hsa-miR-758-3p, hsa-miR-3177-5p, hsa-miR-1304-3p, hsa-miR-548p, hsa-miR-140-3p, hsa-miR-603, hsa-miR-6512-3p, hsa-miR-5698, hsa-miR-1307-3p, hsa-miR-128-3p, hsa-miR-615-3p,
hsa-miR-129-2-3p, hsa-miR-4438, hsa-miR-4756-5p, hsa-miR-3940-5p, hsa-miR-4685-3p, hsa-miR-1255a, hsa-miR-6499-3p, hsa-miR-7113-3p, hsa-miR-2276-3p, hsa-miR-98-5p, hsa-miR-4436b-3p, hsa-miR-4762-3p, hsa-miR-4514, hsa-miR-652-5p, hsa-miR-6832-3p, hsa-miR-7843-5p, hsa-miR-4772-3p, hsa-miR-30c-5p, hsa-miR-450a-1-3p, hsa-miR-3622b-5p, hsa-miR-324-3p, hsa-miR-6837-5p, hsa-miR-24-3p, hsa-miR-1227-3p, hsa-miR-1234-3p,
hsa-miR-20b-5p, hsa-miR-4436b-5p, hsa-miR-4689, hsa-miR-124-5p, hsa-miR-520b-3p, hsa-miR-6840-3p, hsa-miR-590-3p, hsa-miR-4429, hsa-miR-4784, hsa-miR-335-5p, hsa-miR-329-3p, hsa-miR-6883-5p, hsa-miR-190a-3p, hsa-miR-6735-5p, hsa-miR-5697, hsa-miR-4510, hsa-miR-1284, hsa-miR-3920, hsa-miR-1248, hsa-miR-129-1-3p, hsa-miR-6746-3p, hsa-miR-4252, hsa-miR-505-3p, hsa-miR-4801, hsa-miR-497-5p,
hsa-miR-8064, hsa-miR-4643, hsa-miR-6799-5p, hsa-miR-665, hsa-miR-5010-3p, hsa-miR-6778-3p, hsa-miR-6747-3p, hsa-miR-4260, hsa-miR-186-3p, hsa-miR-367-5p, hsa-miR-2113, hsa-miR-6852-3p, hsa-miR-8052, hsa-miR-519d-3p, hsa-miR-4650-5p, hsa-miR-186-5p, hsa-miR-6133, hsa-miR-383-3p

microRNA set: L-aspartate transmembrane transporter activity (GO:0015183)
